u698 (part 2 of 2)
Homo sapiens, Harmonizome dataset HPA Cell Line Gene Expression Profiles

cell line derived from haematopoietic_and_lymphoid_tissue (Human Protein Atlas)

Set type: cell line
Association: gene-cell line associations by differential expression of gene across cell lines
Measurement: gene expression by RNA-seq

Low expression, continued:
STK36, SLC71A2, SETD1B, ASIC3, DGAT1, AMIGO1, PIGZ, SLC39A7, MIEF2, ATXN1, PCYOX1, RABL2A, OPTN, ZBTB22, TBC1D4, ZNF337, TMEM245, LRFN3, TECPR2, SPATA20, FHIP2B, PPP1R3D, PIGO, LGALS8, MANBA,
NDRG1, DENND2C, ACP2, LIN7B, BBS5, PTDSS2, KAZN, F2R, SPECC1, SBSPON, SAMD4A, HEXIM1, UNC45A, KSR1, CTSA, RNF144A, WASH4P, LDLRAD3, CFAP53, LOXL3, POFUT2, MBOAT7, TECPR1, SLC66A3, ANKFY1,
SYCP2, KIFC3, TENT5A, LPCAT4, IFIT5, BRD4, TPPP, PSRC1, PNPLA6, CEP162, MAP3K6, ARAF, PIGT, AUH, NIBAN2, PTTG1IP, PPT2-EGFL8, CTBP2, ROGDI, DRC3, DENND2B, PML, SLC9A1, KIF7, FLCN,
ZBTB43, SPRYD4, NFIX, MCOLN1, ATG9A, C1RL, SLC4A2, SEMA4C, CCS, ALDH4A1, NOMO3, NRGN, MAST4, ARHGAP26, ALDH3B1, ENTPD6, FASTK, PIGQ, SLC35C1, FAM169A, ERGIC3, FLII, TEAD3, FAM120AOS, SMIM14,
TRAPPC1, TMEM63A, PEMT, CD63, MYLK, OTUB2, CHID1, TSPAN5, LY6E, ASAP2, ATXN7L1, SCARB2, TTC13, ZBTB42, CBY1, CISH, TOR1B, SIGMAR1, FGFR1, MIMS2, BRD3, RILP, ZNF619, HEXB, SLC39A13,
CASP6, PLSCR1, IFT38, BCL2L2, GLB1L2, CHRNA7, ZDHHC21, THNSL1, RIC8B, AGGF1, PYURF, ESYT3, NUDT16, HDAC11, GULP1, ZMYND11, IL12A, FZD8, PRR5L, PEX11A, HHIPL2, EXOC6B, FHIT, ZNF391, SLC25A24,
ALDH1A2, EFR3B, TCEAL8, TRIM44, ZNF555, SLC16A9, INTU, DUSP19, APLN, PCDHB2, SIX1, EIF2AK2, FBXW10, DMXL2, FHIP1A, PLB1, GATA3, TSPAN6, ASB9, GPRASP3, STX11, ADGRG2, LRRC75B, ATRN, RAPGEF4,
TRIM36, BTBD8, MRI1, CERS6, REP15, TEX30, SEPTIN8, LYRM9, SLC19A2, DHRS4, MPP2, WNT2B, NFIL3, SWT1, NCK2, TBC1D12, NR4A2, IDH2, SPIRE1, TMEM53, ZNF620, GPR108, ROBO1, SLC16A13, TMEM9,
ZNF19, MAP3K5, EXD2, PLA2G4C, JMJD7-PLA2G4B, NOMO1, OXTR, YES1, DPAGT1, TCAF1, TMPPE, TEX2, UBTD1, DRAM1, RNF11, GRB10, GLUL, IFFO2, DHRS4L2, THRA, KLF3, PITPNM3, CDON, MINPP1, IL1RAP,
TRIM45, TMEM250, GNAQ, WDR81, GSTO1, TST, ZNF438, ASIC1, MLEC, LTBR, ENDOV, KATNIP, RASL11A, CD276, FZD4, NMT2, GABARAP, PTPN14, TMEM184B, CDH24, PHLDA1, SLC66A1, VSIG10, HPCAL1, ARHGEF17,
TCEA3, ZNF618, NECTIN2, ACAA1, DBNDD2, SLC27A3, RUSC2, PPP1R37, DPH1, SLC9D1, PLOD3, LCMT2, ETV5, SLC48A1, LZTR1, FNBP1, FCHO2, PPP4R3B, CEMIP2, CDK16, MFSD1, SLC35A1, FZD7, GAS2L1, CTSB,
RUSC1, SPRY2, IDH1, LRPAP1, ZNF503, ABCB9, MED11, BIVM-ERCC5, ACVR1, NHERF2, MB21D2, SLC12A9, ANKRD9, TMEM234, GPR157, ZBTB47, CNPY2, FURIN, GANAB, UNC13B, CRAT, PEDS1, HERC6, MAPT, TBC1D17,
TMEM179B, APBB3, CAPN2, MITF, MROH6, PRIMPOL, ATOSB, MXD1, ITPKA, DCUN1D3, MYO6, FARP1, OAF, R3HDM2, THBS3, AVPI1, NAXD, DYNLRB1, BSG, TRIM65, IGSF3, PTPRU, CST3, ANKS1A, PCYT2,
C1R, ZNF707, LGR4, CFAP206, TFE3, EPHX1, STKLD1, RASAL2, ARL2, IL17RC, GCC1, TRMT11, ZNF230, PDGFA, STOML1, DOK4, MT2A, G6PC3, DIP2A, MAPDA, AHCYL1, GSTM4, NRBP2, SOCS3, CSPG5,
RIN3, AGO4, PC, KLHL3, PEPD, PPFIBP1, TGFBR3, EIF4E3, NOMO2, TRIM3, MED15, NPC2, SPART, BTD, SORT1, ZNF697, SYNJ2BP, GLCE, PTPN23, CERCAM, AHR, SLC38A6, LRRC75A, TOM1L2, CTDNEP1,
HSD17B4, ZDHHC9, SRGAP2, ARHGEF40, SHANK3, MNS1, SPG21, INVS, BOC, CAPS2, IGSF10, MINDY4, SCN9A, KCNMA1, RBFOX3, RNF112, FAAH2, PLA2G4A, CEACAM19, NHS, TRPM6, CBR3, WNT9A, SNPH, H2BC8,
SLC30A3, ZNF711, SLC16A2, GAS8-AS1, CNTNAP3, H2AC8, ZNF284, CAPN12, PCDHB10, KIAA0319L, CHST12, TECTA, DYNC1H1, CCDC92, ABHD16A, STAT3, STAMBP, FAM171B, TGM1, P4HB, C1orf21, RGS20, RRAGD, GMPR2, DDRGK1,
USO1, AIF1L, SNX18, MAN2B2, AAK1, ZNF777, PIGS, SLC22A5, IQSEC2, ACTN1, NQO2, MUC1, AJUBA, RAB31, ISCA1, PSMB6, HIBADH, USP18, EFNB2, USP40, BIVM, UBXN6, SDSL, IQGAP3, SPATA25,
YIPF6, PCDHGB7, SPTB, CLU, SPRYD3, CAPN5, HERC5, OAS3, FITM2, CBR1, CLOCK, BRF1, GNS, FAM120A, HSPB1, DCTD, FAM20B, IL11RA, ALG12, ZNF189, ZFPM1, IL6ST, HEG1, TBC1D8B, NANS,
ARFGAP1, GSTK1, AGAP5, NINL, ATP6AP1L, VKORC1, TRPT1, SLC26A6, MPDU1, HMGN3, CCDC144A, TFCP2, ANTXR2, FJX1, DOLK, ZNF546, KCTD13, SH3YL1, CDHR2, MICOS13, CAMTA2, MYO18A, LTBP3, LEPROT, TLCD4,
PLPP6, POMT1, CUEDC1, FYCO1, SPIRE2, RXRA, COMMD7, ITPK1, L3HYPDH, DUSP4, BOLA1, ABCA2, WDR31, ALAD, FRMD4A, SELENOW, MTURN, BCL2L2-PABPN1, RHOBTB3, ATN1, PLD1, SUB1, SULT1A3, TUFT1, SEPTIN5,
FANCL, ARHGAP32, MAMDC4, PAM, ZNF358, NAGPA, NFU1, GPR107, IQCK, TMEM17, IRF2BP2, PFKL, KIF21A, ZFAND5, IFT74, NIPAL2, TIGD5, BBS1, TSPAN31, TCEAL4, TANC1, CD151, ATP5MC2, TMEM106B, GAA,
PON2, PVR, GFUS, IGF2R, RAB9A, AASS, MAN1B1, CIT, UXS1, PARD3, VANGL1, SMG6, CHMP3, DNAL4, KHDRBS3, CCDC85C, SHROOM1, ANO8, EXO5, PLCB3, CCDC180, OSBPL1A, PIMREG, HSD11B2, SLC4A3,
IGSF9, ITGB6, MDGA1, EFHD1, ZNF141, SPATA6, PRKD1, CCDC50, RADIL, CHAD, AGPAT4, ADAM21, DNAH7, PLXNA4, TCEAL1, CUBN, CRPPA, ATP8A2, TTC39B, SYDE1, C5orf63, NICOL1, CCNJL, THAP10, OGDHL,
WDR35, HAP1, GPHN, SHROOM2, ACSL6, ELOVL4, YPEL4, FAM47E-STBD1, SLC25A30, GPRASP2, PIR, RILPL1, USP41P, ANKMY2, BIN1, PXMP4, EXOC3, BMERB1, VWA5A, TMED1, CLIP4, MTSS2, GPAA1, ZNF225, SLC38A12,
ALS2, RIN1, ETHE1, ULK1, DISC1, FMNL2, NENF, PITPNA, RALGAPA2, GAB2, FAM174A, FBXL2, PHACTR2, ITM2C, ZDHHC24, CXCL16, SPR, PELI3, HES1, PTPDC1, TNFAIP2, LATS2, UEVLD, PLPP5, GALT,
SCRN2, LRP12, SLC10A5, SLC45A3, FKBP9, SLC25A18, LCA5, ZNF219, ARMC5, TSPAN3, TAX1BP3, STX16-NPEPL1, LEMD2, PLD2, ANKRD6, IQCC, RUSF1, MTG2, CYBRD1, PIAS3, PRMT2, OTULINL, TCEAL3, CMTM7, ZNF155,
RHOBTB1, CAPNS1, S100A11, TEPSIN, HOOK2, ATG14, ELK3, LYST, ZNF524, CYB5R1, GALM, SERINC1, COA3, AP2A1, VAT1, MAP3K11, NRP1, XK, COG7, WDFY3, MZF1, EPB41L1, RNASEL, INPP5F, PSEN1,
SGSM2, ATP6V1D, PARD6G, MAK, RBMS2, RETSAT, CMTM4, NKIRAS1, TMOD2, APMAP, ABHD4, APOBEC3A, NOS1AP, PCDHGB4, SLC35E4, MTMR11, B3GALNT2, RYK, SPAG7, MYH7B, ATP5F1D, TNFSF13, LAMP1, AKT1S1, ADGRE2,
MTMR2, IL13RA1, FLRT1, JOSD2, EDF1, MXRA7, FRS2, ACOX1, MAF1, ZNF169, PTPN3, MRC2, CRY1, SSPN, MORC3, PRKCZ, SMIM29, TNIK, RPAP1, LRIG3, ZNF554, SLC46A1, ARHGAP5, AP2S1, CENPBD1P,
ZNF544, EDEM2, ARHGEF39, IPPK, GYS1, WDR55, ABRACL, FBXO4, MEIOC, DHRS4-AS1, PPA2, MAN2A2, EXOC7, SLC30A1, SLC49A4, STRADB, GNA12, STK24, TRIP6, TARBP1, TSPAN17, GGACT, GPS1, PSPN, SLC25A11,
ST3GAL4, SLFN5, IFT70A, PCDHGC3, FKBPL, FHAD1, CCDC112, SCHIP1, DYSF, CC2D1A, FAM227A, FZD1, EFEMP2, DALRD3, DAPK1, ZSCAN22, NCLN, HSPA6, GATD3, TTC8, TMEM43, CTTN, FAM89B, RTL8A, CATSPERG,
ZC3H3, RAC3, RWDD2A, KCTD12, PICK1, SULT1A4, SLC35G1, SLC29A4, ACOT11, FBXW5, AGPAT1, VASH1, CDK10, CLBA1, PCNX2, UACA, LGALS3BP, ZER1, STEAP3, FIS1, FSCN1, MAP7, ZSWIM5, DST, DDX60L,
ZNF114, LPAR1, LRRC3, MORN4, ZYG11A, SLC13A3, ARHGAP28, MATN3, CYP2J2, FOXO6, TRIM71, HES2, TSHZ3, CDKN1C, CNTNAP3B, ZDHHC1, MEGF6, SMPDL3A, ACHE, SLC16A5, NPNT, S1PR3, WIPF3, NOXA1, MYZAP,
ELOVL3, MAFF, PPP1R11, RCN1, CATSPERQ, HSD11B1L, THTPA, TBC1D9, NFE2L2, ASAH2, SOX13, ZNF367, MAML3, ZFYVE21, BHLHE41, ATP6AP2, SORD, RAB27B, SPRY4, NEURL1B, KIF27, AOPEP, RHOB, TANC2, CRELD2,
CC2D2A, LIMD1, RNF157, C8orf58, BBS10, NPHP3, PRR5, TM9SF4, SLC39A10, SLC61A1, ZMYND10, IFI6, BCR, ZNF449, UBAP1L, PAGR1, SLC6A8, PLBD2, REEP6, SIX4, TMUB2, TSPAN9, TMEM101, SYNM, TMEM14C,
NDUFS8, TPBG, UST, PIGV, ETV4, SERPINB1, SHB, CACHD1, ACOX3, PIGH, GIPC1, ATPAF1, CRIPAK, AHNAK, C1orf226, HSDL2, TIMM22, MICAL2, PGBD5, ACSS1, PXYLP1, DNM1, TOR1AIP1, DIS3L2, EPAS1,
RPH3AL, SURF4, OXSM, CAST, DECR2, LPCAT2, RCAN1, DAPK2, CANT1, DCXR, FNBP1L, MFAP3L, AMPD2, PBX1, GNAI1, ZFTRAF1, DOP1B, WDR54, P4HA1, KIAA0825, IFT56, TRPC4AP, TMEM164, PHETA1, INPP1,
GPR75-ASB3, SLC38A10, ARMC9, AP5S1, UBL3, GPR137B, LYG1, KIAA1191, GGT7, ADORA2B, MOB3C, ZNF629, GPSM1, OSGIN1, KPTN, TVP23C-CDRT4, COMMD6, B3GNT5, OTUD7B, SNAPC2, UBQLN1, PTPRK, SH3GL1, CCSAP, CDS1,
ZNF221, TOB2, PNKP, PHYH, RHOU, DEPDC1, PPCS, ROBO3, ARMCX5, PPDPF, GNG10, KIAA0753, ZNF283, CD302, N4BP2L2, SUOX, SIRT4, TRNP1, ZSCAN9, BAG3, ZNF653, FKBP2, DCTN3, ANXA6, CADM4,
RASSF4, PPP2R3A, PAK4, GDE1, IGF2BP2, FBF1, SPATS2L, DOCK5, PIK3R2, SLC35A2, PTGES, RFNG, TSPO, C1QL1, ABCB6, ELMO2, TRIM8, TDRD7, KIF1C, QRICH2, IL10RB, SIAE, ADAMTS17, ZFAND4, RTL6,
EPHX2, ZNF300, RSAD1, DTWD1, PSEN2, SLC25A29, IMPACT, ZMYM1, GCNT4, NPM2, SYT2, PDE11A, DNAAF11, ITGA11, CRISPLD1, AADAT, CCDC181, EVA1C, KLHDC9, NACAD, CDRT15P3, FAM47E, TSPEAR-AS2, MT1F, H2AC25,
TRAM1L1, USH2A, SPIN3, KIF1A, MYRIP, NFE2, FAM106A, SLC3A1, H2BC9, LMO3, HES4, ZNF469, CD96, COL4A6, RNF152, RAB4A, CACNA1G, NGEF, RASD2, TTC38, SOCS5, ADD1, INCA1, MANBAL, WDR45,
TTC12, APOBEC3B, MAP3K3, MCMDC2, DYNLL1, PRELID2, RRAS, C6orf163, ZSCAN20, SV2A, TCTN2, LAMB1, RAP1GAP, RGL1, TMEM129, ZC3H12C, SERPINE2, ZNF354B, SH3BGRL2, TACC2, ARHGAP10, ERRFI1, IGFBP6, RAB11B, PGM2L1,
MYEF2, FAM120A2P, PLAT, KANK1, CCDC24, ITGB5, SRGAP1, TCF7L1, RNPEPL1, SNX19, METTL27, DDX60, PTPRF, FAM222B, SLC49A3, FOXO4, ITGA5, ASAH2B, SIL1, GPR180, CAPN7, DNAJB12, IBTK, RPS6KA4, AIDA,
SETD4, PYGL, STARD3, NR1D1, MBTPS2, TRAK2, SNX9, ERP44, ZNF234, LAMP2, COX7A2, SLC22A23, ZNF396, TMEM51, TRAPPC12, NUDT14, FOXC1, BCAR1, NHSL3, USP27X, GPAT3, OPN3, TSPAN4, TNFAIP1, NUDT22,
KCTD11, RAD54B, SNX14, PHPT1, MAP3K7, ZNF286A, GALNT11, DGCR6, FHDC1, NQO1, TBC1D16, TBC1D2, FBLIM1, COX16, FSTL3, DOCK1, PTGR3, SERINC3, FUCA2, C17orf107, GPR161, LAMTOR2, ANKRD50, LMOD1, WDR73,
PARS2, TIMP1, LAMB3, TMEM59, SEPTIN10, RNF125, NAB2, PRXL2B, PPIL6, ECI2, RTL8C, ETV6, VPS37C, NABP2, NUMBL, NCS1, DNAJB6, OCRL, CALCOCO2, CAT, ABTB1, VPS16, SLC13A4, ANTXR1, ATP11A,
CYP26B1, RAPH1, PCMTD1, PRMT6, ACP6, UBE2L6, VCF1, WDR83, GGT2P, DAG1, DOCK3, GALK1, SUSD2, EMP2, KIAA0232, MARCHF2, RSPH3, USP20, SECISBP2, RIN2, LRFN4, STX16, AGFG2, TMED2, C11orf68,
WNT10B, GSDMD, PNMA1, NXN, RPS6KC1, TMBIM6, DOCK8, ADGRE5, SYNJ1, CCDC134, FAM174C, ARAP3, KALRN, LAMTOR1, KCTD17, CCDC7, ZFYVE19, LRRC27, BACE1, SLC25A1, TSPAN14, LGALS1, SAT2, SCARF1, C2CD2L,
CENPB, CD82, HEXIM2, FHL3, SEC11A, GNAL, ZNF599, ATP1B1, RIGI, PLOD2, CLYBL, KLHL29, RUNDC1, UTRN, CDK5RAP3, USP46, PKP4, WDR83OS, BORCS7, UFSP2, SMAP1, ITGA6, DNAJC15, SLC52A2, DDAH1,
FBN1, COMMD4, MYOM1, ENO4, FLRT3, LHX2, GDPD2, RBM24, FANK1, RHBDL3, SNCG, PCDH10, SORCS2, TTC9B, H4C1, ERICH6B, VWDE, FOXH1, FOXP2, MAPK10, JPH1, GLTPD2, KCNJ10, GALNT13, FAM182B,
ADAMTS14, IGFN1, SMCO2, FAXC, ABCG4, ZBED10P, ARK2C, FAM241B, PCDHB4, GFRA3, ANKRD29, DNER, ATP6V1B1, SHC3, CLDN9, CLDN6, KCNG1, STYK1, EGF, ZFP2, TMEM178A, GDF1, LARGE2, VSIG2, CBARP,
ARFIP2, RFLNB, CD101, PCDHB13, NAPB, CARS1, TBC1D20, LMNA, MPDZ, RARB, GRAMD2B, PRRG4, PIGU, ARHGEF10L, DNPEP, NEK7, FSCN2, ZFHX4, SEMA3A, PHLDB1, ZNF517, NDFIP1, GOLGA4, ZNF791, ZNF674,
SMAD9, MAP2, SDC1, ZDHHC12, WBP2, NEURL2, ADAM15, GDF15, RAP2A, RARA, CYB5R3, PLEKHA5, TNFRSF12A, SCAP, SLC25A13, VPS45, FHIP1B, JAK2, TPP1, ARHGAP17, ADAMTS7, FAM131A, ADCY6, QSOX1, RHBDF1,
TTYH2, PROS1, SNX21, CSTPP1, RNF208, POLN, DUSP16, ENC1, PTAR1, ANAPC11, PLPP3, PCDHGB6, DTX3, RRBP1, RAPGEF3, ONECUT2, SENP8, SLC39A3, FRMD6, C2orf42, CRK, ZNHIT2, DBNDD1, RHEB, FHL2,
SDC4, ADAM11, MYO19, NCBP3, RNF146, GRINA, BCAM, KDELR3, RAB27A, IFI35, DEPDC7, NPC1, EPHA1, CD59, ACAP3, CNP, NNAT, APOL2, SPATA7, STAT4, CLEC18A, SKIC2, ZNF695, CCDC154, MAP2K2,
DAGLA, ANXA5, PXN, FGFR3, ARHGEF26, ELP1, ERCC6L2, MAPK7, TMEM181, RALB, AFAP1, CNNM3, ADSS1, AHI1, NPDC1, CSF1, NECTIN3, SPSB2, LEPR, RPS27A, MPP3, RNF121, TCF7, HEMK1, B3GNT1,
WWC2, ENGASE, CHML, GCA, SDHAF4, PRKAA1, GPR63, DSEL, CPS1, MEIS1, SLC12A6, FMO5, ZNF704, TJP1, SLC38A7, DLG5, TBC1D3C, SEMA4D, JCAD, MGST1, SLC7A8, DGCR2, TNFRSF10C, SLC25A14, KLC2,
INPP4B, CDKL5, ACVR1B, C5orf15, ZNF488, LYSMD1, PROM2, ATP13A2, EVA1B, B4GALT2, SH3BGRL3, FAS, CHIC1, ZNF714, UBE2Q2, LPIN3, MATCAP2, LMBR1L, ACVR1C, CROCC, ENDOD1, STARD13, RAB32, LRP1, GOLGA2,
HOXA11, GJC3, H2BC26, ACSS3, SERPINB2, ALDH3A1, LYPD5, DLX3, TG, PYCARD-AS1, INHA, ZNF625, ENOX1, SALL4, SYPL2, FAM78B, CYP19A1, LRTM3, ZNF311, NXF3, SNHG28, LRMDA, POGLUT2, SCIN, ZNF563,
DNAH2, PRDM8, ARSJ, LYNX1, SYNPO2L, ZNF660, HLX, IL12RB2, FAM124A, PRSS16, IL7, ARHGEF33, PRR15, CDK5R2, BDKRB2, PROC, DUSP9, GPR37, ARHGEF25, PGS1, LIN37, CTNNA1, SPRY1, DHX32, RUNDC3B,
TECR
